# asparagine-tRNA ligase activity

Organism: Xenopus laevis
Source: Gene Ontology annotations
Aspect: molecular function
Evidence codes: IEA electronic annotation

Catalysis of the reaction: L-asparagine + ATP + tRNA(Asn) = AMP + Asn-tRNA(Asn) + diphosphate + 2 H+.

Genes annotated directly (3):
- nars1.L (asparaginyl-tRNA synthetase 1 L homeolog): enables, IEA
- nars1.S (asparaginyl-tRNA synthetase 1 S homeolog): enables, IEA
- nars2.S (asparaginyl-tRNA synthetase 2, mitochondrial S homeolog): enables, IEA

Identifier: GO:0004816
Synonyms: asparaginyl-tRNA synthetase activity
Parent terms: is a aminoacyl-tRNA ligase activity
